# Rela (Rela proto-oncogene, NFKB subunit)

Organism: Mus musculus
Source: TransmiR v3, ChIP-seq

Level 1: binding at a predicted promoter (304):
mmu-mir-342 mmu-mir-466a mmu-mir-12189 mmu-mir-7216 mmu-mir-466n mmu-mir-1932 mmu-mir-34a mmu-mir-1902 mmu-mir-23a mmu-mir-669a-6 mmu-mir-6367 mmu-mir-7221 mmu-mir-466b-2 mmu-mir-92b mmu-mir-669a-2 mmu-mir-669a-5 mmu-mir-466l mmu-mir-759 mmu-mir-12180 mmu-mir-466c-2 mmu-mir-297a-4 mmu-mir-218-1 mmu-mir-3547 mmu-mir-12198 mmu-mir-5136
mmu-mir-7239 mmu-mir-196b mmu-mir-7025 mmu-mir-378b mmu-mir-203b mmu-mir-199b mmu-mir-466b-6 mmu-mir-5118 mmu-mir-669a-12 mmu-mir-24-2 mmu-mir-483 mmu-mir-6386 mmu-mir-6347 mmu-mir-5104 mmu-mir-12197 mmu-mir-7088 mmu-mir-669p-1 mmu-mir-12187 mmu-mir-3079 mmu-mir-3063 mmu-mir-6387 mmu-mir-467a-9 mmu-mir-935 mmu-mir-1970b mmu-mir-6937
mmu-mir-219a-1 mmu-mir-6236 mmu-mir-7233 mmu-mir-691 mmu-mir-212 mmu-mir-466m mmu-mir-466f-3 mmu-mir-12193 mmu-mir-701 mmu-mir-6404 mmu-mir-1900 mmu-mir-7214 mmu-mir-669f mmu-mir-6398 mmu-mir-187 mmu-mir-6540 mmu-mir-6335 mmu-mir-27a mmu-mir-6390 mmu-mir-7659 mmu-mir-24-1 mmu-mir-12206 mmu-mir-6406 mmu-mir-1942 mmu-mir-1271
mmu-mir-297a-3 mmu-mir-802 mmu-mir-467a-6 mmu-mir-6546 mmu-mir-7685 mmu-mir-8090 mmu-mir-669k mmu-mir-466b-3 mmu-mir-17 mmu-mir-467b mmu-mir-135a-2 mmu-mir-129-1 mmu-mir-669o mmu-mir-20a mmu-mir-669l mmu-mir-132 mmu-mir-466f-2 mmu-mir-6376 mmu-mir-669h mmu-mir-92a-1 mmu-mir-466b-8 mmu-mir-488 mmu-mir-7062 mmu-mir-6769b mmu-mir-695
mmu-mir-142b mmu-mir-721 mmu-mir-12192 mmu-mir-8099-1 mmu-mir-466j mmu-mir-484 mmu-mir-7656 mmu-mir-297b mmu-mir-497a mmu-mir-7085 mmu-mir-9718 mmu-mir-1941 mmu-mir-374c mmu-mir-8103 mmu-mir-466g mmu-mir-5627 mmu-mir-504 mmu-mir-669b mmu-mir-6349 mmu-mir-5104b mmu-mir-455 mmu-mir-3962 mmu-mir-194-2 mmu-mir-6412 mmu-mir-743a
mmu-mir-669a-1 mmu-mir-6481 mmu-mir-196a-1 mmu-mir-6924 mmu-mir-8120 mmu-mir-6981 mmu-mir-365-2 mmu-mir-6909 mmu-mir-6360 mmu-mir-7681 mmu-mir-1970c mmu-mir-467a-4 mmu-mir-466b-1 mmu-mir-23b mmu-mir-5126 mmu-mir-7688 mmu-mir-192 mmu-mir-876 mmu-mir-204 mmu-mir-3083b mmu-mir-19a mmu-mir-466f-1 mmu-mir-466c-1 mmu-mir-100 mmu-mir-713
mmu-mir-1946b mmu-mir-8119 mmu-mir-760 mmu-mir-3088 mmu-mir-5135 mmu-mir-6366 mmu-mir-6974 mmu-mir-3471-1 mmu-mir-669d mmu-mir-8096 mmu-mir-7018 mmu-mir-330 mmu-mir-18a mmu-mir-12190 mmu-mir-466o mmu-mir-669i mmu-mir-9b-3 mmu-mir-3074-1 mmu-mir-762 mmu-mir-467a-10 mmu-mir-467a-5 mmu-mir-6927 mmu-mir-6344 mmu-mir-669a-11 mmu-mir-128-2
mmu-mir-12183 mmu-mir-6397 mmu-mir-12186 mmu-mir-466b-5 mmu-mir-467a-2 mmu-mir-3081 mmu-mir-467d mmu-mir-669a-7 mmu-mir-669g mmu-mir-496b mmu-mir-3093 mmu-mir-804 mmu-mir-338 mmu-mir-7653 mmu-mir-344i mmu-mir-344d-2 mmu-mir-125b-1 mmu-mir-466c-3 mmu-mir-8109 mmu-mir-5620 mmu-mir-3074-2 mmu-mir-688 mmu-mir-6380 mmu-mir-7224 mmu-mir-3105
mmu-let-7a-2 mmu-mir-12201 mmu-mir-486a mmu-mir-669p-2 mmu-mir-8113 mmu-mir-129b mmu-mir-672 mmu-mir-5625 mmu-mir-195a mmu-mir-7a-2 mmu-mir-9-1 mmu-mir-6944 mmu-mir-669c mmu-mir-12196 mmu-mir-6369 mmu-mir-12203 mmu-mir-101c mmu-mir-669a-10 mmu-mir-467e mmu-mir-466b-7 mmu-mir-1954 mmu-mir-669a-8 mmu-mir-669a-4 mmu-mir-467a-1 mmu-mir-711
mmu-mir-3473c mmu-mir-6941 mmu-mir-5615-1 mmu-mir-12191 mmu-mir-19b-1 mmu-mir-138-2 mmu-mir-3089 mmu-mir-466h mmu-mir-1231 mmu-mir-467c mmu-mir-10a mmu-mir-7040 mmu-mir-1191b mmu-mir-466b-4 mmu-mir-7044 mmu-mir-669m-1 mmu-mir-466d mmu-mir-12194 mmu-mir-217 mmu-mir-12202 mmu-mir-7671 mmu-mir-139 mmu-mir-6416 mmu-mir-6926 mmu-mir-21c
mmu-mir-297a-2 mmu-mir-12181 mmu-mir-152 mmu-mir-7012 mmu-mir-6940 mmu-mir-669m-2 mmu-mir-344d-1 mmu-mir-27b mmu-mir-216a mmu-mir-9-2 mmu-mir-669d-2 mmu-mir-3086 mmu-mir-497b mmu-mir-718 mmu-mir-130c mmu-mir-3473b mmu-mir-12195 mmu-mir-1945 mmu-mir-297c mmu-mir-8116 mmu-mir-669e mmu-mir-1901 mmu-mir-12185 mmu-mir-669a-3 mmu-mir-12188
mmu-mir-6361 mmu-mir-9768 mmu-mir-7004 mmu-mir-7226 mmu-mir-378a mmu-mir-669a-9 mmu-mir-9b-1 mmu-mir-8105 mmu-mir-466p mmu-mir-375 mmu-mir-743b mmu-mir-6957 mmu-mir-467a-8 mmu-mir-8110 mmu-mir-7059 mmu-mir-3154 mmu-mir-6995 mmu-mir-467a-3 mmu-mir-467a-7 mmu-mir-669j mmu-mir-466e mmu-mir-873a mmu-mir-7023 mmu-mir-6378 mmu-mir-3100
mmu-mir-1963 mmu-mir-8111 mmu-mir-5119 mmu-mir-8091

Level 2: binding at a promoter supported by high-throughput data (526):
mmu-let-7a-1, mmu-let-7b, mmu-let-7c-1, mmu-let-7c-2, mmu-let-7d, mmu-let-7e, mmu-let-7f-1, mmu-let-7f-2, mmu-let-7g, mmu-let-7i, mmu-mir-101a, mmu-mir-101b, mmu-mir-103-1, mmu-mir-103-2, mmu-mir-106b, mmu-mir-107, mmu-mir-10b, mmu-mir-1190, mmu-mir-1191a, mmu-mir-1192, mmu-mir-1198, mmu-mir-1199, mmu-mir-1249, mmu-mir-125a, mmu-mir-125b-2,
mmu-mir-128-1, mmu-mir-129-2, mmu-mir-1291, mmu-mir-1306, mmu-mir-130b, mmu-mir-135b, mmu-mir-140, mmu-mir-142a, mmu-mir-143, mmu-mir-145a, mmu-mir-146a, mmu-mir-146b, mmu-mir-147, mmu-mir-148a, mmu-mir-148b, mmu-mir-149, mmu-mir-151, mmu-mir-153, mmu-mir-155, mmu-mir-15a, mmu-mir-15b, mmu-mir-16-1, mmu-mir-16-2, mmu-mir-1668, mmu-mir-181a-1,
mmu-mir-181b-1, mmu-mir-182, mmu-mir-183, mmu-mir-1839, mmu-mir-1843a, mmu-mir-1843b, mmu-mir-185, mmu-mir-186, mmu-mir-188, mmu-mir-1892, mmu-mir-1893, mmu-mir-1894, mmu-mir-1898, mmu-mir-1903, mmu-mir-190a, mmu-mir-191, mmu-mir-1927, mmu-mir-1929, mmu-mir-1930, mmu-mir-1931, mmu-mir-1933, mmu-mir-1934, mmu-mir-1936, mmu-mir-1938, mmu-mir-193a,
mmu-mir-193b, mmu-mir-1943, mmu-mir-1947, mmu-mir-1948, mmu-mir-1949, mmu-mir-1950, mmu-mir-1951, mmu-mir-1955, mmu-mir-1956, mmu-mir-1957a, mmu-mir-1958, mmu-mir-1960, mmu-mir-1962, mmu-mir-1964, mmu-mir-1966, mmu-mir-1967, mmu-mir-1981, mmu-mir-1982, mmu-mir-199a-1, mmu-mir-199a-2, mmu-mir-1b, mmu-mir-203, mmu-mir-207, mmu-mir-210, mmu-mir-2139,
mmu-mir-214, mmu-mir-218-2, mmu-mir-219b, mmu-mir-219c, mmu-mir-21a, mmu-mir-21b, mmu-mir-22, mmu-mir-221, mmu-mir-222, mmu-mir-223, mmu-mir-25, mmu-mir-26a-1, mmu-mir-26a-2, mmu-mir-26b, mmu-mir-2861, mmu-mir-28a, mmu-mir-28c, mmu-mir-29a, mmu-mir-29b-1, mmu-mir-29b-2, mmu-mir-29c, mmu-mir-301a, mmu-mir-301b, mmu-mir-3057, mmu-mir-3058,
mmu-mir-3060, mmu-mir-3061, mmu-mir-3062, mmu-mir-3064, mmu-mir-3066, mmu-mir-3067, mmu-mir-3068, mmu-mir-3069, mmu-mir-3075, mmu-mir-3076, mmu-mir-3077, mmu-mir-3082, mmu-mir-3084-1, mmu-mir-3084-2, mmu-mir-3087, mmu-mir-3091, mmu-mir-3092, mmu-mir-3094, mmu-mir-3095, mmu-mir-3097, mmu-mir-3098, mmu-mir-30a, mmu-mir-30c-1, mmu-mir-30c-2, mmu-mir-30d,
mmu-mir-30e, mmu-mir-3101, mmu-mir-3102, mmu-mir-3103, mmu-mir-3104, mmu-mir-3108, mmu-mir-3109, mmu-mir-3112, mmu-mir-3113, mmu-mir-32, mmu-mir-320, mmu-mir-324, mmu-mir-326, mmu-mir-33, mmu-mir-331, mmu-mir-335, mmu-mir-339, mmu-mir-340, mmu-mir-343, mmu-mir-345, mmu-mir-346, mmu-mir-3473a, mmu-mir-3473d, mmu-mir-3473e, mmu-mir-3473f,
mmu-mir-3473g, mmu-mir-350, mmu-mir-3535, mmu-mir-3569, mmu-mir-3572, mmu-mir-3618, mmu-mir-362, mmu-mir-365-1, mmu-mir-383, mmu-mir-3960, mmu-mir-3971, mmu-mir-423, mmu-mir-425, mmu-mir-449a, mmu-mir-449b, mmu-mir-449c, mmu-mir-466q, mmu-mir-486b, mmu-mir-491, mmu-mir-500, mmu-mir-501, mmu-mir-5046, mmu-mir-505, mmu-mir-5098, mmu-mir-5100,
mmu-mir-5101, mmu-mir-5103, mmu-mir-5106, mmu-mir-5107, mmu-mir-511, mmu-mir-5113, mmu-mir-5114, mmu-mir-5116, mmu-mir-5121, mmu-mir-5122, mmu-mir-5123, mmu-mir-5124a, mmu-mir-5125, mmu-mir-5128, mmu-mir-5129, mmu-mir-5130, mmu-mir-5131, mmu-mir-5132, mmu-mir-5133, mmu-mir-5134, mmu-mir-532, mmu-mir-546, mmu-mir-551b, mmu-mir-5615-2, mmu-mir-5616,
mmu-mir-5617, mmu-mir-5618, mmu-mir-5619, mmu-mir-5621, mmu-mir-5622, mmu-mir-5623, mmu-mir-5624, mmu-mir-568, mmu-mir-5709, mmu-mir-5710, mmu-mir-574, mmu-mir-598, mmu-mir-6238, mmu-mir-6345, mmu-mir-6353, mmu-mir-6359, mmu-mir-6371, mmu-mir-6374, mmu-mir-6391, mmu-mir-6392, mmu-mir-6394, mmu-mir-6399, mmu-mir-6400, mmu-mir-6403, mmu-mir-6407,
mmu-mir-6418, mmu-mir-6516, mmu-mir-652, mmu-mir-6537, mmu-mir-6538, mmu-mir-6539, mmu-mir-6541, mmu-mir-664, mmu-mir-670, mmu-mir-671, mmu-mir-675, mmu-mir-677, mmu-mir-678, mmu-mir-681, mmu-mir-682, mmu-mir-684-1, mmu-mir-686, mmu-mir-687, mmu-mir-6896, mmu-mir-6897, mmu-mir-6898, mmu-mir-6899, mmu-mir-690, mmu-mir-6900, mmu-mir-6901,
mmu-mir-6902, mmu-mir-6903, mmu-mir-6904, mmu-mir-6905, mmu-mir-6907, mmu-mir-6908, mmu-mir-6910, mmu-mir-6911, mmu-mir-6912, mmu-mir-6913, mmu-mir-6914, mmu-mir-6915, mmu-mir-6916, mmu-mir-6917, mmu-mir-6918, mmu-mir-6919, mmu-mir-692-1, mmu-mir-692-2, mmu-mir-692-3, mmu-mir-6920, mmu-mir-6921, mmu-mir-6922, mmu-mir-6925, mmu-mir-6928, mmu-mir-6929,
mmu-mir-693, mmu-mir-6930, mmu-mir-6931, mmu-mir-6932, mmu-mir-6933, mmu-mir-6934, mmu-mir-6935, mmu-mir-6936, mmu-mir-6938, mmu-mir-6939, mmu-mir-694, mmu-mir-6942, mmu-mir-6943, mmu-mir-6945, mmu-mir-6946, mmu-mir-6947, mmu-mir-6948, mmu-mir-6951, mmu-mir-6952, mmu-mir-6953, mmu-mir-6954, mmu-mir-6955, mmu-mir-6956, mmu-mir-6958, mmu-mir-6959,
mmu-mir-6960, mmu-mir-6961, mmu-mir-6962, mmu-mir-6963, mmu-mir-6964, mmu-mir-6965, mmu-mir-6966, mmu-mir-6967-1, mmu-mir-6967-2, mmu-mir-6968, mmu-mir-697, mmu-mir-6970, mmu-mir-6971, mmu-mir-6972, mmu-mir-6973a, mmu-mir-6973b, mmu-mir-6975, mmu-mir-6976, mmu-mir-6977, mmu-mir-6978, mmu-mir-6979, mmu-mir-698, mmu-mir-6980, mmu-mir-6982, mmu-mir-6983,
mmu-mir-6984, mmu-mir-6985, mmu-mir-6986, mmu-mir-6987, mmu-mir-6988, mmu-mir-6989, mmu-mir-6990, mmu-mir-6991, mmu-mir-6992, mmu-mir-6993, mmu-mir-6994, mmu-mir-6996, mmu-mir-6997, mmu-mir-6998, mmu-mir-6999, mmu-mir-700, mmu-mir-7000, mmu-mir-7001, mmu-mir-7002, mmu-mir-7003, mmu-mir-7005, mmu-mir-7008, mmu-mir-7009, mmu-mir-7011, mmu-mir-7013,
mmu-mir-7014, mmu-mir-7015, mmu-mir-7016, mmu-mir-7017, mmu-mir-7019, mmu-mir-702, mmu-mir-7020, mmu-mir-7021, mmu-mir-7022, mmu-mir-7024, mmu-mir-7026, mmu-mir-7027, mmu-mir-7028, mmu-mir-7029, mmu-mir-7030, mmu-mir-7031, mmu-mir-7032, mmu-mir-7033, mmu-mir-7034, mmu-mir-7035, mmu-mir-7036a, mmu-mir-7036b, mmu-mir-7037, mmu-mir-7038, mmu-mir-704,
mmu-mir-7041, mmu-mir-7042, mmu-mir-7045, mmu-mir-7046, mmu-mir-7047, mmu-mir-7048, mmu-mir-7049, mmu-mir-705, mmu-mir-7050, mmu-mir-7051, mmu-mir-7052, mmu-mir-7053, mmu-mir-7054, mmu-mir-7057, mmu-mir-7058, mmu-mir-706, mmu-mir-7060, mmu-mir-7061, mmu-mir-7063, mmu-mir-7064, mmu-mir-7065, mmu-mir-7067, mmu-mir-7068, mmu-mir-7069, mmu-mir-707,
mmu-mir-7070, mmu-mir-7071, mmu-mir-7073, mmu-mir-7074, mmu-mir-7075, mmu-mir-7077, mmu-mir-7078, mmu-mir-7079, mmu-mir-708, mmu-mir-7081, mmu-mir-7082, mmu-mir-7083, mmu-mir-7084, mmu-mir-7086, mmu-mir-7087, mmu-mir-7089, mmu-mir-709, mmu-mir-7090, mmu-mir-7091, mmu-mir-7092, mmu-mir-7093, mmu-mir-7115, mmu-mir-7116, mmu-mir-7117, mmu-mir-7118,
mmu-mir-7119, mmu-mir-719, mmu-mir-7212, mmu-mir-7213, mmu-mir-7219, mmu-mir-7220, mmu-mir-7225, mmu-mir-7227, mmu-mir-7231, mmu-mir-7235, mmu-mir-7236, mmu-mir-7237, mmu-mir-7238, mmu-mir-7243, mmu-mir-744, mmu-mir-7578, mmu-mir-761, mmu-mir-763, mmu-mir-7647, mmu-mir-7648, mmu-mir-7649, mmu-mir-7650, mmu-mir-7651, mmu-mir-7652, mmu-mir-7654,
mmu-mir-7655, mmu-mir-7657, mmu-mir-7658, mmu-mir-7661, mmu-mir-7663, mmu-mir-7664, mmu-mir-7665, mmu-mir-7666, mmu-mir-7667, mmu-mir-7668, mmu-mir-7669, mmu-mir-7670, mmu-mir-7672, mmu-mir-7673, mmu-mir-7674, mmu-mir-7675, mmu-mir-7676-1, mmu-mir-7676-2, mmu-mir-7677, mmu-mir-7678, mmu-mir-7679, mmu-mir-7682, mmu-mir-7683, mmu-mir-7687, mmu-mir-7a-1,
mmu-mir-8092, mmu-mir-8093, mmu-mir-8094, mmu-mir-8095, mmu-mir-8097, mmu-mir-8098, mmu-mir-8101, mmu-mir-8102, mmu-mir-8104, mmu-mir-8106, mmu-mir-8107, mmu-mir-8108, mmu-mir-8112, mmu-mir-8114, mmu-mir-8115, mmu-mir-8118, mmu-mir-872, mmu-mir-874, mmu-mir-877, mmu-mir-9-3, mmu-mir-93, mmu-mir-96, mmu-mir-9769, mmu-mir-98, mmu-mir-99a,
mmu-mir-99b
